Organism: Mus musculus
Source: Mouse Genome Informatics, Mammalian Phenotype annotations of single-gene genotypes

Genes whose perturbation gives this phenotype (1):
- Cdon (cell adhesion associated, oncogene regulated): Cdon<tm1Rsk>/Cdon<tm1Rsk> PMID:12620190; Cdon<tm2Rsk>/Cdon<tm2Rsk> PMID:12620190

Phenotype: absent nasal septum cartilage
absence of the hyaline cartilage of the nasal septum that is somewhat quadrilateral in shape, thicker at its margins than at its center, and completes the separation between the nasal cavities
Identifier: MP:0030201
Synonyms: absent nasal septal cartilage; absent quadrangular cartilage; agenesis of the nasal septal cartilage
Parent terms: is a abnormal nasal septum cartilage morphology
